Organism: Homo sapiens
Source: Enrichr library PhenGenI Association 2021
Set type: genes mapped to variants associated with a trait
Resource: https://www.ncbi.nlm.nih.gov/gap/phegeni

Genes (43):
ABCB5, ACTR3B, ASXL2, CACNG1, CLASP1, CSMD1, DNAJC16, DPP6, DTNB, FNDC3A, GALNTL6, GYS2, KCNA1, KCNA5, KCNIP4, KCNMB2, KIF3C, KLHL3, LINC00290, MIR3924, MIR4533, MIR6082, MIR7160, MTCO2P1, NAALADL2,
NEDD9, NIBAN1, PBX1, PDE11A, PKD1L2, PSME2P2, RPL8P4, SLC38A6, SPOCK1, TGFA, TGFBR1, THAP12P5, TPM3P7, TRI-TAT2-1, VPS13B, WRN, ZFP36L2, ZWINT

Set: Cough
